Organism: Caenorhabditis elegans
Source: Gene Ontology annotations
Aspect: molecular function
Evidence codes: IBA biological aspect of ancestor; IPI physical interaction; ISS sequence or structural similarity

Genes annotated directly (9):
- lin-44 (Abnormal cell lineage protein 44): enables, IBA; ISS PMID:7553861
- cam-1 (Tyrosine-protein kinase receptor cam-1): enables, IPI with lin-17 PMID:22464329
- dsh-2 (DiSHevelled related): enables, IBA
- mig-5 (Segment polarity protein dishevelled homolog mig-5): enables, IBA
- egl-20 (Protein Wnt): enables, IBA; ISS PMID:9834184
- mom-2 (Protein mom-2): enables, IBA; ISS PMID:9288749
- dsh-1 (DiSHevelled related): enables, IBA
- cwn-2 (Protein Wnt-2): enables, IBA; ISS PMID:7553861
- cwn-1 (Protein Wnt-1): enables, IBA; ISS PMID:7553861

GO term: frizzled binding
Binding to a frizzled (fz) receptor.
Identifier: GO:0005109
Synonyms: fz binding
Parent terms: is a G protein-coupled receptor binding
